Organism: Homo sapiens
Source: Harmonizome dataset TargetScan Predicted Nonconserved microRNA Targets
Set type: microRNA
Association: target gene-microRNA associations predicted using nonconserved miRNA seed sequences
Measurement: association by computational motif search

Genes (725):
NR2C1, CYBRD1, UEVLD, SPDYE3, ACADL, ALG11, PARD3, RBBP8, C3orf80, MSANTD4, CDK6, GSTCD, SF3A1, ADAM30, STEAP4, NDUFA7, ZNF792, CD163, ADAMTSL5, CFAP44, ZNF506, MGARP, PRLR, LURAP1L, AGTR1,
CPSF2, ADH5, RALA, CD5L, CCNY, NOS2, ZNF680, CHST7, CCDC47, KL, SMAD5, F5, AP4E1, PARP4, C5orf24, PIWIL3, MAVS, MFN1, TRAM1L1, GULP1, XAGE2, ZNG1F, B3GALT5, CDCA3, HERPUD1,
FBXO33, EDIL3, CDCA4, RAD54B, STIM2, FAM221A, CACNB4, HPGD, JAK2, OPN1SW, SNX16, ZNG1B, GABPB1, AK3, TRUB1, COQ6, CMPK2, ZNG1A, ZNG1C, ZNG1E, RNF149, MARCHF6, SPDYE6, NUP54, FCRL2,
BBS10, SMC6, KIAA1586, DEFA6, ATM, HNRNPA3, ZNF124, CABCOCO1, EFHC2, MPHOSPH8, C1QTNF9, SPDYE1, NUP50, BRIX1, CLDN16, ZDHHC2, AFDN, SLU7, ASB3, BTLA, ZNF326, REG3G, INSIG2, FYB2, LSM14A,
MEIOC, ING1, CPD, TMEM65, CKS2, C10orf90, DONSON, RGPD5, SNCA, SLC30A7, C5orf22, CLDN12, IKBIP, ZMYND11, RIOX2, PRKG1, AQP3, FAM50B, GPSM2, SYT11, CLVS1, PIWIL1, FGF12, METTL6, UTP3,
MYOZ2, ZNF273, ACAT2, CAMK4, MDFIC, RO60, INSIG1, ZNF184, PHYHIPL, MZT1, KREMEN1, NVL, ADIPOQ, CREB1, LRRC7, DDX46, DIRC1, SDC2, DIPK1A, CCDC179, ZNF649, AKIRIN1, LVRN, GORASP2, SEC22C,
TRIM15, RAPGEF4, LIG3, PRKACB, COMMD2, DPYS, DRAM2, KRT28, PCDHB9, DPY19L4, PHC3, AIDA, GOLGA7, ECPAS, GRIK2, CENPQ, SCN7A, LRRC34, DNAJB4, SESTD1, ABI3BP, RFC3, MIPOL1, MMUT, RGPD6,
ETNK1, L3HYPDH, B3GALNT1, KIF20B, PCDH9, HOXD13, EVI2A, SERPINB2, CHST9, KDM7A, ZNF80, SCARF1, THAP1, RBM24, PHF8, SHISAL2B, FGG, PTGR2, ANKRD26, GUCY1A1, WNK3, AKAP11, DUT, TTPA, THAP6,
ZNF468, TMX1, SCML1, CCSER1, ORC5, SANBR, NRK, ZNF23, NEDD1, ERBB2, GTF3C3, KLHL23, LYPD3, ATRX, GPR160, ZRANB2, DNAH8, SORCS1, CLDN8, TMEM64, PRPF39, MED29, SACS, CYP3A7, DHRS7,
GOLGA5, PHOSPHO2-KLHL23, RAB27B, MAPKAPK5, WTAP, RAB39A, CCDC137, FMO5, KNSTRN, IQCJ, TNFSF10, IGF2BP3, ZNF239, C21orf91, ZNF322P1, ADAMTSL3, CD9, PYHIN1, FAM111A, TBC1D32, SASS6, PCMT1, PLEKHA1, NHLRC3, PPP3R2,
HNF4G, C3orf38, PAQR9, CHN1, SOX7, SPACA1, XCL2, TP53INP1, MS4A12, BMERB1, ZRANB3, SNX15, TNIP2, ITGAM, CAMLG, TM6SF1, CDV3, TVP23C, SLC22A10, PRKAG2, BTBD18, SOX30, PCDHB10, CWC22, HHEX,
PAK1IP1, MAIP1, C6orf118, SH3D19, ABCA8, CFDP1, TDP2, LACTB, MBIP, NRG4, THOC2, PAFAH1B2, PDAP1, SRP9, EPB41L5, PABPC5, TOMM20L, CHSY3, CLYBL, PCNP, KRT222, PPEF2, UGT2B7, RAB3GAP2, RGPD8,
STAP1, ARRDC4, ANKRD20A4P, DCK, LINC02909, MTA1, HDIP1, ANKRD20A2P, N4BP2, PARD6G, PSMC2, HIPK1, ECHDC1, GFPT1, SMIM10, XCL1, ANKRD20A1, MTCP1, GTF2H3, NCOR1, KRT24, PROK2, SBF2, ADSS2, LRRC75A,
ABCB11, CKAP4, USP48, MTFR1, AP1AR, CSGALNACT2, OTUD5, TPRG1, EXPH5, TMEM69, ADAMDEC1, CYP20A1, BRWD1, HLA-G, SELENOP, CNTN5, SHISA3, CDC14A, STOML3, RFX7, TNFRSF21, MTHFD1, SMARCE1, VSIG1, PPIL6,
BOD1L1, FAM135A, STEEP1, PEX3, PRKRA, MSTN, ERLIN2, SAV1, RNF128, FAM120C, ZNF736, CDO1, FDFT1, MARCHF7, ISM1, APLF, CEP83, TWSG1, NUGGC, HORMAD1, LIMS1, CFAP210, TPMT, COL11A1, PECR,
TIAM2, DCTN6, PARP12, DNAJC10, IFNL1, CHIC2, UNC45B, PAPLN, ZBTB11, MARCKS, RPS23, AKAP8, GOPC, YPEL2, TMEM242, PDLIM5, CCL26, FAM161A, SPDYE5, KIF15, CD109, PRDX6, GJB7, RFPL2, TFDP3,
PLEKHH2, NMNAT1, ZNF28, PARPBP, TRIM36, ZNF624, MROH9, GREB1, C9orf72, SUPT3H, MTX2, ENPP4, PRIMPOL, SCAMP1, PPIC, CRIPT, DPY19L2, LRRC37B, LRRC58, ITCH, VTA1, FMNL2, MTMR8, MEX3D, LIPA,
XPNPEP1, EIF2AK2, P2RY1, RIMOC1, MIER1, MYLK4, ZNF572, SPINK5, ZBTB20, NKAIN3, CCNB1, MSH2, CSTF2T, MIS18BP1, ERCC6L2, BTBD7, HSF2BP, PTPRG, G3BP1, SKIL, NENF, INPP5A, STEAP2, KRT15, C4orf33,
GPR171, ZFP91, NUFIP1, DISC1, PLAG1, DCAF8L1, DNAH12, SLFN5, FGFR1OP2, HEMGN, HNRNPM, TRAM1, TAT, UBQLN2, HSPB8, SCCPDH, ZMYM1, ZNF492, PGAM4, CLDND1, ZNRF2, PDE8B, PDCD5, NUDT10, LNX1,
ACBD3, NAALAD2, ME2, PYROXD1, FBXL3, DPH6, TMEM258, OMA1, VPS41, GRM5, FMR1NB, RNF111, PTPRR, PRDM5, GSDMA, ARHGEF38, CXCL11, RNF146, STAT1, FAM20A, RBMX, PGAM1, FAM174A, RFPL3, HPSE,
UBE2F, CYP7B1, ALDH3A2, SNX14, CIP2A, DIAPH3, OXNAD1, POLI, CANT1, CAPN2, ADAM18, SEC22B, MED28, KRIT1, NDC1, COG7, NRCAM, ZC3H11A, SPOCK1, TCEAL4, SPATA6L, TMEM92, IRF2BP2, RAD1, IRF8,
EFCAB13, SEMA3E, ZNF765, PLPPR5, PIGA, KDM3B, TSNAX, ABCA12, RNASEH2B, CPS1, KCNC2, JHY, LRRIQ4, FOXJ3, NALCN, CCN3, ZNF117, LRP2, SGTB, STX17, TPM1, SLC71A1, MACIR, EPS8, PHLDA1,
OIP5, SVIP, PCDH10, CLCC1, IL22RA2, SYNPO2, RNF138, DSC1, HLTF, BEX4, ATP11A, FDXACB1, ASF1A, LCOR, HECTD2, RTN1, UGT8, POU1F1, DCAF13, ZNF627, NCBP1, CAGE1, HGSNAT, ERCC6L, ZNF280B,
NPNT, SERINC5, GPR137C, CCDC93, ZCRB1, FAM114A2, ALG10, AHCTF1, RB1CC1, EFCAB5, FZD6, BAG4, FERMT3, PDE6D, RTP1, RUFY2, IL15, TMPRSS11F, PLAGL2, ERG, KLRC3, WDR82, ZKSCAN7, PLEKHG4B, TSPYL6,
SLC6A4, ZNHIT3, TRIM2, JADE1, ELK3, ACSL4, PURG, APOBEC3G, ARPC5, TNS3, KLF4, ZBTB8A, PBK, MTM1, PREPL, FHIP1A, PCMTD2, MRPL35, LTN1, PLPP6, OCLN, MCIDAS, TMEM161B, STK24, CCP110,
RAD51AP1, SYNM, TRPC5, DUS4L, LRRC42, MSR1, UGT1A8, UGT1A4, UGT1A5, UGT1A7, UGT1A1, UGT1A3, SEC24B, TUSC1, PRKAA2, MYSM1, CARD18, CLCN4, VWA8, PKIB, UGT1A6, TNFAIP8, EPHA3, OGN, FNDC7,
C6orf132, OTUD6B, AHI1, PSMG2, ALS2, B3GALT2, SGPP1, SBNO1, G2E3, RHPN2, MAP3K20, RAMAC, SMIM3, SRSF3, LANCL1, RCN2, ZC3HAV1L, MAB21L3, CSTB, CDY1B, CDY1, CIRBP, CCDC186, CBFB, ZFX,
GTF2H5, BPTF, FSIP1, NF1, SLC71A2, CLEC2D, PTPRC, SYNJ2BP, SLCO5A1, HEY1, UGT1A9, DUSP19, UBP1, GPR26, ERICH3, SLC39A11, TLR7, SDCBP, COL4A5, SDHB, HLA-A, SLAIN1, MEAF6, MRPL1, UFM1,
RPS6KA5, TRIM9, FRMD6, ZNF148, TRMT13, ADAMTS2, FOXN2, DENND6A, ME1, ABCC4, PRPF4, GEN1, POLR1D, METTL15, LRRN3, TRIM37, ARMCX3, UGT1A10, VDAC2, VLDLR, DCLK1, HDAC9, CCDC39, TASOR, BTNL3

Gene list: hsa-miR-548y
Link: http://www.targetscan.org/cgi-bin/targetscan/vert_70/targetscan.cgi?mirg=hsa-miR-548y
